Organism: Homo sapiens
Source: Harmonizome dataset Reactome Pathways 2024
Set type: pathway
Association: protein-pathway associations from curated pathways
Measurement: association by literature curation

Genes (19):
- GALNT3 (polypeptide N-acetylgalactosaminyltransferase 3)
- MUC1 (mucin 1, cell surface associated)
- MUC12 (mucin 12, cell surface associated)
- MUC13 (mucin 13, cell surface associated)
- MUC15 (mucin 15, cell surface associated)
- MUC16 (mucin 16, cell surface associated)
- MUC17 (mucin 17, cell surface associated)
- MUC19 (mucin 19, oligomeric (gene/pseudogene))
- MUC2 (mucin 2, oligomeric mucus/gel-forming)
- MUC20 (mucin 20, cell surface associated)
- MUC21 (mucin 21, cell surface associated)
- MUC3A (mucin 3A, cell surface associated)
- MUC3B (mucin 3B, cell surface associated)
- MUC4 (mucin 4, cell surface associated)
- MUC5AC (mucin 5AC, oligomeric mucus/gel-forming)
- MUC5B (mucin 5B, oligomeric mucus/gel-forming)
- MUC6 (mucin 6, oligomeric mucus/gel-forming (gene/pseudogene))
- MUC7 (mucin 7, secreted)
- MUCL1 (mucin like 1)

Gene list: Defective GALNT3 causes HFTC
Link: https://reactome.org/PathwayBrowser/#/R-HSA-5083625
